GO term: (R)-2-hydroxyglutarate-pyruvate transhydrogenase activity
Species: Schizosaccharomyces pombe
Database: Gene Ontology annotations
Description: Catalysis of the reaction: (R)-2-hydroxyglutarate + pyruvate = (R)-lactate + 2-oxoglutarate.
Identifier: GO:0099615
Synonyms: (D)-2-hydroxyglutarate-pyruvate transhydrogenase activity; D-2HG-pyruvate transhydrogenase activity; R-2-hydroxyglutarate alpha-pyruvate transhydrogenase activity
Parent terms: is a (R)-2-hydroxyglutarate dehydrogenase activity
Aspect: molecular function
Evidence codes: ISO sequence orthology

Genes annotated directly (1):
- dld2 (D-lactate dehydrogenase): enables, ISO
